# chemical compound accumulation: decreased (fumarate(1-))

Organism: Saccharomyces cerevisiae S288C
Source: Saccharomyces Genome Database phenotype annotations

Genes whose perturbation gives this phenotype (1):
- DLD3 (D-lactate dehydrogenase): null, classical genetics, slight decrease in extracellular levels of fumarate PMID:26774271

Parent terms: is a chemical compound accumulation: decreased
